Organism: Homo sapiens
Source: miEAA, miRTarBase mature

microRNAs (25):
hsa-miR-6780b-5p, hsa-miR-625-5p, hsa-miR-6856-5p, hsa-miR-3184-5p, hsa-miR-4747-5p, hsa-miR-6760-5p, hsa-miR-8085, hsa-miR-4271, hsa-miR-1914-3p, hsa-miR-4306, hsa-miR-5196-5p, hsa-miR-4716-3p, hsa-miR-3202, hsa-miR-6758-5p, hsa-miR-5194, hsa-miR-4725-3p, hsa-miR-185-5p, hsa-miR-6738-5p, hsa-miR-423-5p, hsa-miR-4644, hsa-miR-6794-5p, hsa-miR-1303, hsa-miR-7515, hsa-miR-6734-5p, hsa-miR-6731-5p

microRNA set: RBPJL
